Organism: Homo sapiens
Source: miEAA, MNDR precursor

microRNAs (121):
- hsa-let-7c
- hsa-let-7d
- hsa-let-7e
- hsa-let-7g
- hsa-let-7i
- hsa-mir-103a-2
- hsa-mir-103b-2
- hsa-mir-106a
- hsa-mir-106b
- hsa-mir-1228
- hsa-mir-1247
- hsa-mir-125a
- hsa-mir-125b-1
- hsa-mir-126
- hsa-mir-1287
- hsa-mir-130a
- hsa-mir-130b
- hsa-mir-132
- hsa-mir-134
- hsa-mir-135b
- hsa-mir-139
- hsa-mir-140
- hsa-mir-142
- hsa-mir-143
- hsa-mir-146a
- hsa-mir-146b
- hsa-mir-148a
- hsa-mir-150
- hsa-mir-151a
- hsa-mir-152
- hsa-mir-1537
- hsa-mir-155
- hsa-mir-15a
- hsa-mir-15b
- hsa-mir-17
- hsa-mir-181c
- hsa-mir-181d
- hsa-mir-187
- hsa-mir-18a
- hsa-mir-18b
- hsa-mir-191
- hsa-mir-1915
- hsa-mir-193a
- hsa-mir-193b
- hsa-mir-195
- hsa-mir-19a
- hsa-mir-200a
- hsa-mir-200b
- hsa-mir-200c
- hsa-mir-204
- hsa-mir-20a
- hsa-mir-20b
- hsa-mir-21
- hsa-mir-210
- hsa-mir-211
- hsa-mir-214
- hsa-mir-22
- hsa-mir-221
- hsa-mir-223
- hsa-mir-23a
- hsa-mir-23b
- hsa-mir-25
- hsa-mir-27a
- hsa-mir-27b
- hsa-mir-28
- hsa-mir-299
- hsa-mir-30a
- hsa-mir-30b
- hsa-mir-30d
- hsa-mir-30e
- hsa-mir-31
- hsa-mir-330
- hsa-mir-335
- hsa-mir-337
- hsa-mir-338
- hsa-mir-340
- hsa-mir-342
- hsa-mir-34a
- hsa-mir-34c
- hsa-mir-362
- hsa-mir-363
- hsa-mir-369
- hsa-mir-374a
- hsa-mir-374b
- hsa-mir-376c
- hsa-mir-379
- hsa-mir-411
- hsa-mir-449b
- hsa-mir-454
- hsa-mir-489
- hsa-mir-494
- hsa-mir-497
- hsa-mir-505
- hsa-mir-510
- hsa-mir-520a
- hsa-mir-520d
- hsa-mir-520g
- hsa-mir-523
- hsa-mir-524
- hsa-mir-532
- hsa-mir-539
- hsa-mir-548c
- hsa-mir-574
- hsa-mir-579
- hsa-mir-582
- hsa-mir-584
- hsa-mir-585
- hsa-mir-616
- hsa-mir-624
- hsa-mir-627
- hsa-mir-629
- hsa-mir-655
- hsa-mir-660
- hsa-mir-671
- hsa-mir-7-1
- hsa-mir-874
- hsa-mir-876
- hsa-mir-92a-1
- hsa-mir-93
- hsa-mir-95
- hsa-mir-98

microRNA set: Multiple sclerosis chronic progressive
